# CD4-positive, alpha-beta T cell costimulation

Organism: Rattus norvegicus
Source: Gene Ontology annotations
Aspect: biological process
Evidence codes: IEA electronic annotation; ISO sequence orthology; ISS sequence or structural similarity

The process of providing, via surface-bound receptor-ligand pairs, a second, antigen-independent, signal in addition to that provided by the T cell receptor to augment CD4-positive, alpha-beta T cell activation.

Genes annotated directly (2):
- Cd81 (Cd81 molecule): involved in, ISS; ISO
- Tnfsf4 (TNF superfamily member 4): involved in, IEA; ISO

Identifier: GO:0035783
Synonyms: CD4-positive, alpha beta T cell costimulation
Parent terms: is a T cell costimulation; is a positive regulation of CD4-positive, alpha-beta T cell activation
